Organism: Homo sapiens
Source: Harmonizome dataset DGIdb Drug Targets 2026
Set type: drug
Association: protein-drug associations by data aggregation and curation
Measurement: association by data aggregation

Genes (21):
- PIN1 (peptidylprolyl cis/trans isomerase, NIMA-interacting 1)
- BRCA1 (BRCA1 DNA repair associated)
- KAT2A (lysine acetyltransferase 2A)
- ALOX15 (arachidonate 15-lipoxygenase)
- POLH (DNA polymerase eta)
- RECQL (RecQ like helicase)
- APEX1 (apurinic/apyrimidinic endodeoxyribonuclease 1)
- CBX1 (chromobox 1)
- PLK1 (polo like kinase 1)
- MAPK1 (mitogen-activated protein kinase 1)
- FEN1 (flap structure-specific endonuclease 1)
- USP1 (ubiquitin specific peptidase 1)
- POLI (DNA polymerase iota)
- HPGD (15-hydroxyprostaglandin dehydrogenase)
- POLK (DNA polymerase kappa)
- KDM4E (lysine demethylase 4E)
- HSD17B10 (hydroxysteroid 17-beta dehydrogenase 10)
- IDH1 (isocitrate dehydrogenase (NADP(+)) 1)
- KDM4A (lysine demethylase 4A)
- MAPT (microtubule associated protein tau)
- VDR (vitamin D receptor)

Gene list: PURPURIN
A trihydroxyanthraquinone derived from anthracene by substitution with oxo groups at C-9 and C-10 and with hydroxy groups at C-1, C-2 and C-4. (Chemical Entities of Biological Interest Ontology, CHEBI_8645)
Link: https://dgidb.org/results?searchType=drug&searchTerms=PURPURIN
